SK-MEL-5
Homo sapiens, Harmonizome dataset COSMIC Cell Line Gene CNV Profiles

Human caucasian skin melanoma cell line; established from a 24 year old Caucasian female. Derived from: axillary node. (BRENDA Tissue and Enzyme Source Ontology, BTO_0002134)

Set type: cell line
Association: gene-cell line associations by copy number variation of gene across cell lines
Measurement: copy number variation by microarray

Low copy number (25):
TMPRSS11E, OR4F5, ZNF182, UGT2B15, SSX6P, ZNF630, SPACA5, IFNK, C9orf72, EQTN, MOB3B, REXO6P, LRRC19, CAAP1, PLAA, TEK, IFT74, AMY2A, AMY1A, LOC100506422, TUSC1, IZUMO3, ELAVL2, ALG1L2, IFNE
